Organism: Danio rerio
Source: FishEnrichr library Phenotype GeneRIF
Set type: genes linked to the term through PubMed papers that mention both

Genes (12):
- hspb7 (heat shock protein family B (small) member 7)
- smyd1a (SET and MYND domain containing 1a)
- nkx2-5 (NK2 homeobox 5)
- ddx27 (DEAD-box helicase 27)
- cyp26b1 (cytochrome P450 family 26 subfamily B member 1)
- nkx2.7 (NK2 transcription factor related 7)
- zbtb16a (zinc finger and BTB domain containing 16a)
- vegfaa (vascular endothelial growth factor Aa)
- wwtr1 (WW domain containing transcription regulator 1)
- tbx5a (T-box transcription factor 5a)
- dusp6 (dual specificity phosphatase 6)
- isl1a (ISL LIM homeobox 1a)

Gene set: striated muscle tissue development
